GO term: proteasome activator complex
Species: Homo sapiens
Database: Gene Ontology annotations
Description: A multisubunit complex that activates the hydrolysis of small nonubiquitinated peptides by binding to the proteasome core complex.
Identifier: GO:0008537
Parent terms: is a protein-containing complex; part of proteasome accessory complex
Aspect: cellular component
Evidence codes: IEA electronic annotation

Genes annotated directly (3):
- PSME3 (proteasome activator subunit 3): part of, IEA
- PSME1 (proteasome activator subunit 1): part of, IEA
- PSME2 (proteasome activator subunit 2): part of, IEA
